ANCHORING JUNCTION
Homo sapiens, Enrichr library COMPARTMENTS Curated 2025

Set type: proteins located in a subcellular compartment
Resource: https://compartments.jensenlab.org/Search

Genes (707):
CTTN, EFNB2, THY1, GNA13, RPL7, MTDH, AQP7, RPS15, TJP3, CAV1, ZFYVE21, CSPG4, KCNA5, SCARF2, EIF4G2, LIMS1, AJAP1, HYOU1, GJA4, RPL37A, ARF6, CLDN19, DLG1, LAYN, RPL31,
TEK, PDLIM3, CNN3, TNS3, RPL7A, RPL38, EPCAM, COL17A1, SCN4B, MAP2K1, UNC13D, ARVCF, ARPC5, PXDN, RAP1B, TLN1, YBX3, BCAR1, GJB1, CORO2B, ALOX15B, EPPK1, B4GALT1, JUP, STEAP1,
RRAS, ADAM9, ITGB4, NF2, ITGB8, ENAH, PERP, SIRT2, ACTG1, VCL, KRIT1, FRS2, DLC1, RALA, ARL14EP, FERMT1, PIP5K1C, UBN1, CAP1, PTPRM, HEG1, TSPAN9, ARHGEF7, ARL2, CLDN23,
AFDN, RAC2, MCAM, CLDN9, ADGRB1, SNTB1, RCAN1, PDGFRB, PPP1CC, GNA12, PPP1CB, CLDN8, DLL1, CGN, PDLIM7, SORBS1, SDCCAG8, RPL30, LPXN, PIK3CA, CCDC85B, PLXDC1, UBOX5, MPRIP, PGM5,
RAB10, ARHGAP24, G3BP1, CDH5, MMP12, ENG, TGFB1I1, ANXA2, ITGAV, HSP90B1, SDCBP, CLDN4, PODXL, FRMD4A, NECTIN3, OCEL1, NHERF2, BMPR2, ATP1B1, KIF23, LLGL1, PEAK1, LUZP1, TJP1, LAP3,
RPL5, ITGB1, OPALIN, LIMS2, GJC2, TNNC1, CLTC, GDI2, CLDN5, CDH11, MPP7, MAGI2, SORBS3, ITGA6, TRIP6, RPL19, ARPC2, MARVELD2, SYNE2, SHROOM1, SCARB2, HCK, RPL13A, TGFBR1, RAB13,
DSG2, GJC3, YWHAB, RPL8, MARVELD3, ABCB4, ARHGEF2, CDH15, CDH2, AHNAK, TNS2, KIRREL1, PACSIN2, PDLIM4, ITGA5, RPS3A, CGNL1, TES, MYADM, LMO7, CTNNA2, NHERF4, CADM1, CD151, ADAM10,
MARCKS, ADD1, RAP2B, FBLIM1, YWHAQ, HSPB1, VIM, ABI2, FZR1, GLYAT, RPL3, ANXA6, EZR, ILK, FHL2, AJUBA, SNTB2, SLC9A1, CLDN24, GJA1, PIGU, VSIG10, PKP3, F11R, CRB2,
LIMD1, CAPN1, GIT1, CLDN20, ACTN1, LSR, RPL10A, BSG, PECAM1, ANK3, HSPA5, NEXN, CTNNB1, PTPRK, RHOB, PDLIM5, CLDN7, NPHS1, PKP2, CDH13, CNN1, LIN7A, LNX1, MPZL1, PLPP3,
ARMC5, POPDC1, SMPX, CSRP1, PPIB, CD44, RPS4X, LIMA1, PARVB, CDH6, RASIP1, ITGA4, HSPA1A, MPP3, NECTIN2, ARPC5L, RPS17, CLDN25, TSPAN4, PCDH1, TGM2, SPRY4, STRN, HNRNPK, CRB3,
ITGA2, RHOA, PDCD6IP, CSRP2, RIGI, CLDN14, EFS, IGSF5, PALS1, CDH12, PARD6G, CTNNA1, VANGL2, DNMBP, CORO1C, ACTR2, NECTIN1, TADA1, FERMT2, GJD2, CDC42EP1, BAIAP2, CAPN2, MTF2, HSPA8,
MAPK3, DSG3, B2M, ESAM, HEPACAM, GJB4, SRP68, JAM2, LASP1, PKP4, JAK1, KLHL24, RPLP2, CPNE3, SH3BP1, PDZD2, NDRG1, PALS2, DLG5, RPS3, CTNND1, CNKSR3, NUMB, TM4SF20, MRC2,
ACTN4, GRB7, DAG1, GJA10, PDIA3, FLT1, TMEM65, GJB6, C1D, GJB5, PARD6A, ACTN2, RPL22, ITGBL1, RPS18, SAPCD2, PLEKHG5, CALR, WNK3, PRUNE1, PTPRA, RPL9, PRKCZ, ASAP3, CLDN16,
JAK2, PPP1R12A, P4HB, ERBIN, RND3, AJM1, LAMTOR3, MAPRE2, GJA9, ILDR2, STX16, NPHP4, RAP2C, RPS5, ACTN3, AIF1L, CYFIP1, YWHAE, RPLP1, SNAP23, EHD3, HACD3, PTPRC, AVIL, LDB3,
CLDN3, DMD, RANGRF, FES, ITGB3, PANX1, DAB2, ITGB2, ALKBH6, TPM4, VASP, FZD1, DNM2, POTEF, BAIAP2L2, MAP2K2, TMEM47, NECTIN4, CDH17, SENP1, AQP3, NCKAP1, PPP1CA, FLOT1, MAPRE1,
FAM107A, NRP1, CFH, GJB3, SCRIB, CD59, GJA5, VPS72, PARD3, AHI1, PKN2, AMOTL2, MAP4K4, CNOT12, CAMSAP3, CD99, CLDN12, PARVG, CLDN15, GLMN, ITGA1, PARVA, ATP6V0A2, PRAG1, MMP14,
SYNM, CDC42BPA, ARPC3, RPL18, CHORDC1, PFN1, FLNB, ZYX, SHROOM3, PAK4, CRB1, OCLN, YAP1, FERMT3, EVL, RPS10, WDR1, CADM4, MSN, MPP2, ECT2, AMOTL1, ALCAM, NIBAN2, WNK4,
L1CAM, STX3, ANXA5, CEACAM1, AMOT, KLF11, PALLD, PARD3B, CLIC4, ATP6V0C, NOL6, LIN7B, YES1, CDH18, GJB2, GSN, AFAP1, CYTH3, ARF1, DOCK7, CNKSR1, RPLP0, S100A11, CLDN6, PCBP2,
MLC1, GJE1, GIT2, MAP3K1, YWHAH, PTK2, FLRT1, CYTH1, ITGA8, RPL4, CLDN17, IRF2, PARK7, CDC42BPB, GRHL2, PTPRJ, DDR2, PDPK1, FSCN1, IGF2R, RPS11, POF1B, TRIM29, CDC42, STXBP6,
NCSTN, ILDR1, RDX, CDH10, ARHGAP22, NHS, MYO1E, EPB41L3, CLDN18, YWHAG, RHOG, ITGB7, ACTC1, S100A7, GJA8, NPHS2, FLOT2, KIF20B, PDLIM2, KAZN, DES, JAM3, FLNA, SHROOM4, SVIL,
STARD10, TNS1, SLC9A5, ANXA1, APOLD1, CLMP, CORO1B, PLAUR, ASH1L, FAT1, SYMPK, PI4KA, DSG4, CDC42EP4, CCDC85C, RPS8, WTIP, RPS19, IL33R, FRMPD2, REXO2, TRIOBP, RPS14, FZD2, PPIA,
CDH24, MYH2, TJP2, PTK7, KIRREL3, DSG1, TOX4, MAGI3, ANK2, PROC, KRT18, TRPV4, MICALL2, CLDN11, ADGRL3, PVR, LLGL2, CDCA3, PPFIBP1, AOC1, CD46, ARHGAP17, MISP, NPHP1, MPP4,
PLEKHG4B, JAG1, USP33, RPL6, RPS29, MAPK15, CLDN22, RRAS2, PDZD11, RPS7, CNN2, PPFIA1, KIFC3, FAT2, MAPK1, CCN3, PLAU, IQGAP1, HMGA1, TMOD3, RSU1, PRKCI, GJB7, AKAP6, RPL23,
DPP4, CLDN1, RPS16, FLNC, ADGRE5, NOTCH1, CDH4, HSPG2, RAPGEF2, CD99L2, MDC1, SCN1B, PNN, CLDN2, SIPA1L3, PLEKHA7, PROCR, FGF13, PTPRU, CCDC85A, CTNNA3, ITGA3, FRMD4B, CLDN10, CDH22,
RPL27, PKN1, YWHAZ, RNASE1, RPS2, IGSF11, CDHR3, ITGB5, PEAK3, TLE2, CDSN, PRICKLE4, RPS13, GNB2, FLRT2, AMTN, FXYD1, CTNND2, NFASC, PARD6B, GFRAL, PABPC1, CD81, HMCN1, TLN2,
BCAR3, USP53, JAML, LIN7C, ICAM1, NPM1, EVPL, RPS9, FOCAD, JCAD, PDLIM1, GJA3, PLEC, FGFRL1, RPGRIP1L, NRAS, CDH26, FBLN7, SLC4A2, IL16, CASK, EGFR, HSPA1B, TNS4, ITGB6,
PRKAR2A, PIP5K1A, COL13A1, DCAF6, SLC8A1, LPP, RND1, ARPC1B, TWF1, TNFSF13B, AKAP12, RPL12, SCN5A, PATJ, SYNPO2, CD9, TBCD, PANX3, KIRREL2, CASS4, LRRC7, FRMD5, GJD3, EPHA2, DST,
CAPN5, CXADR, GJD4, CDH19, LMLN, CDH9, OBSL1, DSPP, SRC, CDH8, BAIAP2L1, CDH20, VSIG10L2, EPB41L2, NEDD9, HSPA9, SLC6A4, PTK2B, SHROOM2, CD53, DSC3, TENM2, RAB21, CADM3, CLDN34,
TIAM1, ACTR3, HPN, ITGA11, IGSF21, THSD1, PKP1
